PD135254
Homo sapiens, Probes & Drugs

Targets (4):
- JAK1 (Janus kinase 1): covalent; biochemical pActivity 6.28
- JAK3 (Janus kinase 3): covalent; biochemical pActivity 6.42
- JAK2 (Janus kinase 2): covalent; biochemical pActivity 5.69
- TYK2 (tyrosine kinase 2): covalent
